KDM7A (lysine demethylase 7A)
Homo sapiens, GTRD 20.06

Method: at least one ChIP-seq meta-cluster of the factor in the promoter, -1000 to +100 bp from the transcription start site

Bound genes (2704):
A2M-AS1, ABCB6, ABCC11, ABCD4, ABHD16A, ABHD17B, ABHD3, AC002456.1, AC003102.1, AC004156.1, AC004771.3, AC004803.1, AC004839.2, AC005696.1, AC005786.2, AC006483.2, AC007663.3, AC007881.3, AC008115.3, AC009403.2, AC009570.1, AC010198.1, AC010336.1, AC010913.1, AC010997.3,
AC011445.2, AC011498.1, AC012150.1, AC013394.1, AC015726.2, AC015813.4, AC015912.3, AC016773.1, AC017083.1, AC018653.1, AC018926.2, AC019131.1, AC022098.4, AC022364.1, AC022613.2, AC024267.6, AC025284.1, AC026202.2, AC026202.3, AC026691.1, AC027682.6, AC034102.3, AC044849.1, AC048341.2, AC055811.3,
AC068025.1, AC068473.5, AC068790.6, AC073046.1, AC073263.2, AC073957.1, AC074212.1, AC078846.1, AC078883.2, AC078909.1, AC078929.1, AC079305.1, AC079305.3, AC079834.2, AC083880.1, AC084018.2, AC084809.1, AC087276.2, AC087623.2, AC090912.1, AC091271.1, AC092117.1, AC092119.3, AC092720.1, AC092807.3,
AC093503.1, AC096649.1, AC100835.1, AC104123.1, AC106739.1, AC110285.5, AC110769.2, AC112236.2, AC112907.3, AC127002.2, AC128687.2, AC133550.3, AC134043.2, AC137590.2, AC139530.1, AC142472.1, AC144450.1, AC243585.2, ACADVL, ACAP2, ACAP3, ACOT13, ACP1, ACSL3, ACTG1,
ACTR2, ACTR3, ACVR2B-AS1, ACVRL1, ACYP2, ADAMTS1, ADAMTS18, ADCY4, ADCY6, ADCY6-DT, ADD1, ADGRA3, ADGRB3, ADGRE3, ADGRL1, ADGRV1, ADHFE1, ADO, ADPRM, AEBP2, AEN, AFDN, AFF4-DT, AFG3L2, AGAP1,
AGAP3, AGO2, AGO3, AHCTF1, AHSA1, AHSA2P, AKAP1, AKAP1-DT, AKAP10, AKAP8L, AKIP1, AKIRIN2, AKT2, AL020996.1, AL020997.2, AL031432.3, AL133346.1, AL137060.3, AL137856.1, AL138966.2, AL139099.4, AL139286.2, AL158211.3, AL158835.2, AL161772.1,
AL162258.2, AL353771.1, AL355001.2, AL359258.2, AL359711.2, AL359878.1, AL360012.1, AL390294.1, AL391069.3, AL450344.3, AL513320.1, AL590714.1, AL591845.1, AL645941.1, ALCAM, ALDH1A3-AS1, ALG2, ALKBH5, ALPK1, AMD1, AMFR, AMPD3, ANAPC10, ANGEL1, ANKHD1,
ANKRD11, ANKRD12, ANKRD16, ANKRD17, ANKRD17-DT, ANKRD28, ANKRD33B, ANP32A, ANP32B, ANP32E, ANPEP, ANTXR1, ANTXR2, ANXA11, ANXA2, ANXA4, AOPEP, AP000640.1, AP000692.2, AP000769.2, AP000777.2, AP001160.3, AP001267.1, AP001363.2, AP001432.1,
AP001437.1, AP001453.1, AP002770.1, AP003419.3, AP006621.1, AP1AR, AP3D1, AP3S1, AP4S1, AP5B1, AP5M1, APH1A, APLP2, APP, APP-DT, APTX, AQP5, ARF1, ARF3, ARFGAP1, ARFGEF1, ARFGEF1-DT, ARFGEF2, ARHGAP10, ARHGAP11B-DT,
ARHGAP21, ARHGAP29-AS1, ARHGAP5, ARHGEF10L, ARHGEF11, ARHGEF12, ARID4A, ARIH1, ARL1, ARL15, ARL16, ARL4C, ARL6IP4, ARMH3, ARPC4, ARPC4-TTLL3, ARRDC3, ARSG, ARVCF, ASH1L, ASH2L, ASIC1, ASPH, ASXL1, ATF1,
ATF3, ATF5, ATF7IP, ATG101, ATG12, ATG2A, ATG4B, ATL2, ATN1, ATOH8, ATP11A, ATP1A1, ATP1B3, ATP2B1, ATP2B1-AS1, ATP5PF, ATP6V0B, ATP8B2, ATPSCKMT, ATXN2, ATXN2L, ATXN7, ATXN7L3, B2M, B3GALT6,
B3GNT5, B4GALT1-AS1, BACC1, BAG5, BAHCC1, BAHD1, BAIAP2, BAIAP2-DT, BANP, BARHL1, BASP1-AS1, BAZ1A, BAZ1A-AS1, BAZ2B-AS1, BBC3, BCAP29, BCAR1, BCAR3, BCDIN3D-AS1, BCL2L11, BCL3, BCL6B, BCL7C, BCL9, BCL9L,
BCS1L, BDNF, BEND6, BFAR, BFSP1, BICD1, BICDL1, BID, BLTP3B-DT, BMI1, BMP2K, BMP2K-DT, BMP4, BMPR2, BNC1, BOP1, BPNT2, BPTF, BRD1, BRD10, BRD2, BRD9, BRF1, BRI3, BRMS1L,
BROX, BRPF1, BRWD1, BSN-DT, BTBD6, BTG2-DT, BTNL12P, BZW1, BZW1-AS1, C11orf68, C1orf122, C1orf159, C1QBP, C2CD2, C2orf76, C8orf58, C9orf163, C9orf85, CAB39, CABYR, CACHD1, CACUL1, CADPS2, CALM3, CAMK2N1,
CAMSAP1, CAMSAP2, CAMTA1, CAMTA2, CAND1, CANX, CAPN10, CAPN10-DT, CAPN15, CAPNS1, CAPRIN1, CAPRIN2, CARHSP1, CARHSP1-DT, CARTPT, CASC3, CASKIN2, CAST, CATSPERD, CAV1, CAV2, CAV2-DT, CBX3, CBX5, CCAR2,
CCDC102A, CCDC106, CCDC112, CCDC117, CCDC127, CCDC148, CCDC47, CCDC71L, CCDC80, CCDC82, CCDC88C, CCDC88C-DT, CCDC91, CCDC92, CCM2L, CCNC, CCND2, CCND2-AS1, CCNE1, CCNG2, CCNK, CCNL1, CCNL2, CCNY, CCNYL1,
CCSER2, CCT5, CD151, CD164, CD276, CD2BP2, CD47, CD55, CD63, CD63-AS1, CD81, CD81-AS1, CD99, CDC25B, CDC25C, CDC42, CDC42BPA, CDC42EP3, CDC42EP4, CDC50A, CDCA2, CDCA7L, CDH2, CDK12, CDK13,
CDK14, CDK5R1, CDK6, CDK9, CDKL3, CDKN1C, CDKN2AIP, CDR2-DT, CDV3, CDYL2, CEBPG, CELF2, CELF6, CENPT, CEP135, CEP170, CEP43, CEP76, CEP95, CEPT1, CFAP97, CFL2, CFLAR, CHCHD10, CHCHD3,
CHCHD4, CHCHD7, CHD4, CHEK2, CHKB, CHKB-DT, CHLSN, CHML, CHMP2A, CHST14, CHST2, CHTF8, CIZ1, CKS1B, CLASRP, CLCF1, CLDN14-AS1, CLDN6, CLK1, CLK2, CLK3, CLPX, CLTA, CLUH, CMAS,
CMTM3, CNBD2, CNDP2, CNIH1, CNN3, CNOT6, CNOT6L, COA8, COBLL1, COG4, COG5, COIL, COL4A1, COL4A2, COMMD5, COPB1, COPS5, COPS7B, COPS8, COPS8-DT, COQ5, COQ7, COQ7-DT, CORO2B, CORO7,
COTL1, COX10, COX10-DT, COX15, COX4I1, COX5B, CPEB2, CPEB2-DT, CPLX2, CPNE1, CPSF4, CPSF6, CPSF7, CRAMP1, CREB1, CREB3, CREBRF, CREBZF, CRIM1, CRIM1-DT, CRIP2, CRLS1, CRYZL1, CSAD, CSF1,
CSGALNACT2-DT, CSK, CSNK1D, CSNK1E, CSNK1G3, CSNK2A2, CSTB, CTBP1, CTBP1-DT, CTBP2, CTBS, CTDP1, CTDP1-DT, CTDSP1, CTDSP2, CTDSPL, CTNNA1, CTNNA1-AS1, CTNNB1, CTPS1, CTU2, CUEDC1, CUL4A, CUL5, CUTC,
CUX1, CXXC5, CYB5R4, CYC1, CYCS, CYLD, CYP4V2, CYTH2, D2HGDH, DAD1, DALRD3, DANCR, DAP-DT, DAP3, DARS1-AS1, DAXX, DAZAP1, DAZAP2, DBI, DBN1, DCAF17, DCAF5, DCAF6, DCHS1, DCLRE1A,
DCTD, DCTN5, DCUN1D2, DCUN1D4, DDAH1, DDHD2, DDIAS, DDX19B, DDX21, DDX31, DDX5, DDX51, DDX54, DDX59, DEAF1, DECR2, DEGS1, DEK, DENND11, DENND2B, DENND5A, DEPDC4, DET1, DEXI, DFFB,
DGCR6L, DGKD, DHRS12, DHRS13, DIABLO, DICER1, DICER1-AS1, DIDO1, DIP2A, DIPK1B, DIPK2A, DKKL1, DLG4, DLGAP4-AS1, DLL1, DMGDH, DMWD, DNAAF1, DNAAF5, DNAI1, DNAJA2, DNAJA2-DT, DNAJB14, DNAJB5, DNAJB5-DT,
DNAJC21, DNAJC25, DNAJC25-GNG10, DNAJC3-DT, DNAJC5, DNM1, DNMBP, DNMT3A, DNTTIP2, DOCK6, DOCK9, DONSON, DPF3, DPP8, DPP9, DPY19L3, DPYSL3, DRAM2, DRAP1, DRC10, DRC4, DST, DSTN, DTNA, DTYMK,
DUS1L, DUS4L, DUSP10, DUSP22, DUSP3, DUSP4, DUSP5, DUSP7, DUSP8, DYNLL1, DYNLL2-DT, DYRK1A, DYRK1B, DYRK2, E2F4, E2F5, EARS2, EBI3, ECPAS, EDEM1, EDRF1, EDRF1-DT, EEF1A1, EEF1D, EFHB,
EFHD2, EFNA1, EFNA5, EHD1, EI24, EIF1, EIF2AK3-DT, EIF3H, EIF3J-DT, EIF3M, EIF4A1, EIF4A2, EIF4G1, EIF5, EIF5A, ELF1, ELF4, ELL2, ELOA, ELOB, EMC1-AS1, EMC8, ENO1, ENO1-AS1, ENOPH1,
ENSG00000111780, ENSG00000112541, ENSG00000124224, ENSG00000141858, ENSG00000159216, ENSG00000163156, ENSG00000166848, ENSG00000167774, ENSG00000170919, ENSG00000176124, ENSG00000178636, ENSG00000178882, ENSG00000181222, ENSG00000186854, ENSG00000203706, ENSG00000204055, ENSG00000205534, ENSG00000213888, ENSG00000214559, ENSG00000215067, ENSG00000215440, ENSG00000215447, ENSG00000223653, ENSG00000223725, ENSG00000223799,
ENSG00000223935, ENSG00000224043, ENSG00000224311, ENSG00000225727, ENSG00000225806, ENSG00000225850, ENSG00000225938, ENSG00000226386, ENSG00000226419, ENSG00000226864, ENSG00000227398, ENSG00000227946, ENSG00000227959, ENSG00000228265, ENSG00000228323, ENSG00000228393, ENSG00000228485, ENSG00000228801, ENSG00000229539, ENSG00000229582, ENSG00000229766, ENSG00000229931, ENSG00000230084, ENSG00000230695, ENSG00000230832,
ENSG00000231160, ENSG00000231770, ENSG00000231856, ENSG00000232098, ENSG00000232480, ENSG00000233547, ENSG00000233797, ENSG00000233937, ENSG00000234509, ENSG00000234695, ENSG00000235159, ENSG00000235501, ENSG00000236153, ENSG00000236255, ENSG00000236269, ENSG00000236519, ENSG00000237436, ENSG00000237499, ENSG00000237786, ENSG00000237854, ENSG00000238058, ENSG00000238290, ENSG00000240063, ENSG00000244036, ENSG00000244513,
ENSG00000244573, ENSG00000245322, ENSG00000245552, ENSG00000247199, ENSG00000248092, ENSG00000248925, ENSG00000249085, ENSG00000249240, ENSG00000249673, ENSG00000251396, ENSG00000253320, ENSG00000253477, ENSG00000253603, ENSG00000254678, ENSG00000254732, ENSG00000254762, ENSG00000255507, ENSG00000255568, ENSG00000255992, ENSG00000256500, ENSG00000256514, ENSG00000256632, ENSG00000256879, ENSG00000257252, ENSG00000257718,
ENSG00000258017, ENSG00000258048, ENSG00000258186, ENSG00000258655, ENSG00000258777, ENSG00000258982, ENSG00000259347, ENSG00000259424, ENSG00000259788, ENSG00000259826, ENSG00000259863, ENSG00000260018, ENSG00000260093, ENSG00000260219, ENSG00000260493, ENSG00000260526, ENSG00000260641, ENSG00000260657, ENSG00000260742, ENSG00000260806, ENSG00000260992, ENSG00000261202, ENSG00000261242, ENSG00000261423, ENSG00000261485,
ENSG00000261884, ENSG00000262352, ENSG00000264538, ENSG00000266978, ENSG00000267278, ENSG00000267282, ENSG00000267395, ENSG00000267475, ENSG00000267477, ENSG00000267583, ENSG00000267598, ENSG00000267751, ENSG00000269038, ENSG00000269303, ENSG00000270177, ENSG00000270604, ENSG00000270673, ENSG00000271200, ENSG00000271335, ENSG00000271784, ENSG00000271853, ENSG00000272081, ENSG00000272146, ENSG00000272205, ENSG00000272269,
ENSG00000272410, ENSG00000272459, ENSG00000272525, ENSG00000272677, ENSG00000272888, ENSG00000272980, ENSG00000273025, ENSG00000273084, ENSG00000273249, ENSG00000273345, ENSG00000273537, ENSG00000274760, ENSG00000274922, ENSG00000274934, ENSG00000275559, ENSG00000275646, ENSG00000276089, ENSG00000277108, ENSG00000277142, ENSG00000277460, ENSG00000277524, ENSG00000277602, ENSG00000277830, ENSG00000277957, ENSG00000277967,
ENSG00000278013, ENSG00000278621, ENSG00000278922, ENSG00000278952, ENSG00000278969, ENSG00000279114, ENSG00000279227, ENSG00000279369, ENSG00000279491, ENSG00000279539, ENSG00000279613, ENSG00000279673, ENSG00000279691, ENSG00000279692, ENSG00000280040, ENSG00000280152, ENSG00000280186, ENSG00000280233, ENSG00000280303, ENSG00000280417, ENSG00000280426, ENSG00000280530, ENSG00000280671, ENSG00000281010, ENSG00000281808,
ENSG00000282278, ENSG00000283332, ENY2, EOGT, EP400P1, EPB41L2, EPB41L3, EPHA4, EPHB4, EPM2A-DT, EPS8L2, ERAP1, ERC1, ESAM, ESAM-AS1, ESM1, ESYT2, ETF1, ETNK1-DT, EVA1C, EWSR1, EXOC1, EXOC5, EXOSC1, EXOSC3,
EXT1, EXTL3-AS1, EZH2, EZR, FABP5P3, FAH, FAHD2A, FAM117B, FAM120A, FAM120AOS, FAM120B, FAM174C, FAM193A, FAM193B, FAM228B, FAM78A, FAM81A, FAR2, FARP1, FAS, FASN, FASTK, FBN1, FBN1-DT, FBN2,
FBXL17, FBXL19, FBXL19-AS1, FBXL2, FBXL7, FBXO10, FBXO11, FBXO24, FBXO31, FBXO38, FBXO48, FBXW11, FCGRT, FENDRR, FES, FGFR1, FH, FHL2, FIGN, FIP1L1, FJX1, FKBP4, FKBP8, FKRP, FLII,
FLJ13224, FLJ38576, FLNC, FLOT1, FLOT2, FLRT2-AS1, FNDC3B, FNDC4, FNIP2, FNTA, FOXF1, FOXK1, FOXK2, FOXM1, FOXO3, FOXP1, FRG1HP, FRMD4A, FRMD5, FRMD6, FRMD6-AS1, FSTL1, FSTL3, FTH1, FURIN,
FZD4-DT, FZD6, G3BP1, G3BP2, GAB1, GABPA, GADD45A, GADD45G, GALE, GALNS, GALNT10, GALNT7-DT, GAPDH, GARRE1, GAS1, GAS5, GASK1B, GASK1B-AS1, GATA3, GATA6-AS1, GATD1, GATD1-DT, GCFC2, GCLC, GCLM,
GDAP1, GDF11, GDF15, GDPD5, GFOD1, GGA1, GGA3, GGH, GGNBP2, GIT1, GJC1, GLCCI1, GLI3, GLI4, GLMN, GLRA1, GLRX5, GLT8D1, GLUL, GLYR1, GMFG, GNAQ, GNAS, GNB1, GNB1-DT,
GNB2, GNG12, GNL1, GNPTAB, GOLGA7B, GOLGA7B-DT, GORASP1, GPBP1L1, GPC1, GPS1, GPS2, GPX4, GRAMD1A, GRB10, GRB14, GRIA2, GRINA, GRK6, GSDMD, GSE1, GSK3A, GSK3B, GSK3B-DT, GSPT1, GTF2E2,
GTF2IRD1, GTF3C1, GTPBP4, GTPBP6, GUK1, GVQW3, H2AC6, H2BC4, H3-3B, H4C16, H4C2, HADHA, HADHB, HAPLN3, HAPSTR1, HAS3, HAUS8, HBP1, HCG18, HDAC4-AS1, HDGF, HDGFL2, HDGFL3, HDLBP, HDX,
HEATR5A, HEATR5A-DT, HECTD1, HECTD4, HERC3, HERC4, HERPUD1, HERPUD2, HERPUD2-AS1, HEXIM2, HGS, HHEX, HHIP, HHIP-AS1, HIBADH, HIBCH, HIC1, HIF1A, HIPK3, HIVEP1, HK1, HLA-DMA, HLX, HLX-AS1, HMBOX1,
HMG20A, HMG20B, HMGB1, HMGN1, HMGN2, HMOX2, HNRNPA1, HNRNPA2B1, HNRNPD, HNRNPDL, HNRNPH1, HNRNPL, HNRNPLL, HNRNPUL1, HOMER3, HOMEZ, HOOK2, HOXA1, HOXA11-AS, HOXB-AS1, HOXB2, HOXD8, HP1BP3, HRAS, HS3ST1,
HSCB, HSD17B12, HSDL1, HSF1, HSF2BP, HSP90AA1, HSP90AB1, HSPA4L, HSPA5-DT, HSPA8, HSPB1, HTR1B, HTR5A, HTRA1, HTT-AS, ICA1L, ICAM1, ID2, ID2-AS1, IDE, IDI1, IER2, IFNAR2, IFRD1, IFT20,
IFT80, IFT88, IGF1R, IGF2BP3, IGFBP7, IGFBP7-AS1, IKZF4, IL10RB, IL15RA, IL17D, IL18R1, IL4I1, IL4R, IL5RA, IMPDH1, INAFM2, INCA1, ING1, INKA2, INKA2-AS1, INPP1, INPP5K, INPPL1, INSIG1, INSIG1-DT,
INSIG2, INTS1, INTS6, INTS6-AS1, INTS9, IPO7, IPO9, IPO9-AS1, IQSEC3P3, IREB2, IRF2, IRS2, ISCA1, ITFG2-AS1, ITGA9-AS1, ITGAV, ITPA, ITPK1, ITPR2, ITPRID2, JADE2, JAK2, JARID2, JMJD6, JOSD1,
JPH1, JRKL, JTB, JTB-DT, JUP, KANSL1, KANSL1-AS1, KARS1, KAT6A, KAT6B, KATNIP, KBTBD2, KCNAB2, KCNB1, KCNC1, KCNJ2-AS1, KCTD11, KCTD9, KDM2A, KDM3A, KDM6A, KDM6B, KDM7A, KDM7A-DT, KDR,
KEAP1, KHDRBS1, KIAA0930, KIAA1549, KIF1B, KIF9, KLC2, KLF10, KLF11, KLF13, KLF16, KLF4, KLF6, KLF7, KLHDC2, KLHL18, KLHL20, KLHL21, KLLN, KMT2A, KMT2B, KMT2C, KMT2D, KMT2E, KMT5B,
KNOP1, KPNA2, KPNB1, KPNB1-DT, KRABD5, KRTAP5-AS1, KTN1-AS1, L3MBTL3, LACC1, LACTB, LACTB2-AS1, LAMB1, LAMC1, LARP1, LBR, LCOR, LCORL, LDB1, LDHB, LDLR, LENG8, LENG8-AS1, LFNG, LGALSL, LHFPL4,
LIFR-AS1, LIG4, LIMD2, LIMS2, LINC-PINT, LINC00472, LINC01089, LINC01336, LINC01465, LINC01558, LINC02142, LINC02356, LIPT1, LMBR1, LMBRD1, LMNA, LMO4, LOC100288637, LOC100505942, LOC100506235, LOC100652758, LOC100996660, LOC101927702, LOC101929270, LOC102723324,
LOC105369147, LOC105369885, LOC105370103, LOC105372165, LOC105372295, LOC105372430, LOC105372705, LOC105378482, LOC124900193, LOC124900372, LOC124901355, LOC124903031, LOC124903398, LOC124903667, LOC124903852, LOC124904039, LOC124904048, LOC124904154, LOC124904544, LOC124904695, LOC124904890, LOC124904917, LOC124906712, LONP1, LONRF1,
LPCAT1, LPIN2, LPP-AS2, LRCH4, LRFN4, LRIG1, LRIG3, LRIG3-DT, LRP10, LRP12, LRP5, LRR1, LRRC14, LRRC32, LRRC37A5P, LRRC4, LRRC75B, LRRFIP2, LRSAM1, LSM14B, LSM3, LSS, LTAP1, LTBP2, LTO1,
LUC7L, LYPLA1, LYPLA2, LYSMD1, MACF1, MACIR, MACROH2A1, MAFF, MAGI3, MALAT1, MAML1, MAN1A1, MAN1B1, MAN2C1, MAP1LC3A, MAP1S, MAP3K10, MAP3K11, MAP3K7, MAP4K2, MAP4K3, MAP4K3-DT, MAP7D1, MAPK1, MAPK12,
MAPK14, MAPK6, MAPK6-DT, MAPK8, MAPK8IP2, MAPRE2, MARCHF10, MARCHF6, MARCHF6-DT, MARCHF8, MARK3, MARK4, MARVELD1, MATR3, MAU2, MAZ, MBD6, MBTD1, MCAM, MCL1, MCM3AP, MCM3AP-AS1, MCM8-AS1, MCM9, MCMBP,
MCU, MDGA1, MDH2, MDK, MDM2, MED13, MED15, MED22, MEF2A, MEF2C-AS1, MEIS1, MEIS2, MEMO1, METRNL, METTL23, METTL8, METTL9, MEX3A, MEX3C, MFHAS1, MFN1, MFN2, MFNG, MFSD11, MGAT1,
MGAT4B, MGAT5, MGLL, MGME1, MHENCR, MIB1, MICAL1, MICALL1, MIDEAS-AS1, MIDN, MIER2, MIF, MILIP, MINK1, MIR100HG, MIR125B1, MIR137HG, MIR1470, MIR1538, MIR191, MIR193BHG, MIR3181, MIR3189, MIR3190, MIR3613,
MIR3661, MIR3678, MIR425, MIR4449, MIR4470, MIR4505, MIR4530, MIR4733, MIR4733HG, MIR4767, MIR6080, MIR6821, MIR6853, MIR6892, MIR7-3, MIR7-3HG, MIR762, MIR933, MIRLET7I, MKNK2, MKRN1, MKRN2, MLF2, MLLT6, MLX,
MMAB, MMP11, MMRN2, MMS19, MN1, MNT, MORC2, MORF4L1, MORN1, MOSMO, MOV10, MPC2, MPST, MRAS, MROH1, MRPL18, MRPL20-AS1, MRPL40, MRPL55, MRPS7, MRS2, MSANTD2-AS1, MSANTD3, MSH6, MSI2,
MSL1, MSL2, MSRA, MTA1-DT, MTA3, MTDHP4, MTERF3, MTERF4, MTFR1L, MTG1, MTMR10, MTMR12, MTMR2, MTMR9LP, MTNAP1, MTR, MTRES1, MTSS1, MTSS2, MUS81, MVK, MXI1, MXRA7, MYADM, MYCBP2,
MYCBP2-AS1, MYL12-AS1, MYL12B, MYL6B-AS1, MYO1B, MYO1B-AS1, MYO5A, MYO9B, NAA15, NAA38, NAB1, NABP1, NABP2, NACC2, NAF1, NAGK, NALT1, NAMPT, NAMPT-AS1, NAP1L1, NASP, NAT10, NCAPD3, NCAPG, NCBP2,
NCOA2, NCOA6, NCSTN, NDFIP2, NDFIP2-AS1, NDRG1, NDUFA7, NDUFAF3, NDUFB1, NDUFC1, NDUFV2-AS1, NDUFV3, NECTIN3, NEDD4, NEUROD4, NFATC1, NFE2L2, NFIL3, NFKB2, NFYB, NFYC, NGLY1, NHLRC2, NIN, NIPA1,
NIPBL, NIPSNAP2, NKAIN4, NKILA, NKIRAS1, NLK, NMBR, NME4, NMRAL1, NNMT, NNT, NOA1, NOAZFP, NOC4L, NOL10, NOP56, NOVA2, NOXA1, NPAS2, NPW, NR1D2, NR2C2, NR2F6, NR3C1, NR3C2,
NRDC, NREP, NRG1, NRIP1, NRP1, NRP2, NSD3, NSMCE4A, NSUN4, NUAK1, NUBP2, NUCLEOLIN, NUDCD1, NUDT16-DT, NUDT4, NUP153, NUP62, NUTF2, NXF1, OAF, OARD1, OAZ1, OCEL1, OGFR, OLA1,
OLFM2, OPN3, ORAI2, ORAI3, OTUB1, OTUD1, OTUD4, OXSM, P2RX4, P3H3, PABPC1, PABPC4, PABPN1, PAFAH1B1, PAIP1, PAK1, PALB2, PALS1, PAM16, PAN3, PANK1, PANK1-AS1, PANK2, PANK3, PANX1,
PAPOLA, PARD3, PARD3B, PARK7, PARN, PARP10, PARP12, PASK, PATJ, PATL1-DT, PATL2, PATZ1, PAWR, PAXIP1, PBX2, PBX3, PCBP1-AS1, PCBP2, PCDH10-DT, PCDH7, PCGF2, PCID2, PCIF1, PCM1, PCNA,
PCNX3, PCTP, PDCD5, PDCD6, PDE3A, PDE4C, PDE6D, PDE7A, PDGFA, PDGFB, PDGFC, PDIK1L, PDLIM7, PDXDC1, PDZD8, PEAK1, PEDS1, PEDS1-UBE2V1, PEX39, PEX5, PFKFB3, PFKFB3-AS1, PFN2, PGAM5, PGAP6,
PGBD5, PHF10, PHF13, PHF19, PHF2, PHF20L1, PHF21A, PHF23, PHKG2, PHLDA1-AS1, PHLDA3, PHLDB1, PHLDB2, PHPT1, PHRF1, PI4KB, PIDD1, PIEZO1, PIGN, PIGP, PIGQ, PIGZ, PIP4K2A, PIP4K2B, PITPNA-AS1,
PJA2, PKD2, PKDCC, PKIB, PKM, PKNOX2-DT, PKP4, PLA2G4E-AS1, PLAG1, PLCB4, PLCG1, PLCL2, PLEKHA8P1, PLEKHF2, PLEKHG2, PLEKHG5, PLEKHJ1, PLEKHM2, PLK3, PLPBP, PLSCR4, PLTP, PLXNB1, PMP22, PNPLA2,
PNRC2, POFUT1, POFUT2, POGK, POLDIP3, POLH, POLR2B, POLR2L, POR, PPARA, PPARG, PPDPF, PPHLN1, PPM1A, PPM1F, PPP1R13B, PPP1R13B-DT, PPP1R14B, PPP1R14B-AS1, PPP1R16B, PPP1R18, PPP1R35, PPP1R35-AS1, PPP1R37, PPP1R7,
PPP2CA, PPP2R2A, PPP2R2D, PPP2R5B, PPP3CB-AS1, PPP3R1, PPP4C, PPP4R1, PPP4R2, PPP4R3B, PPP4R3B-DT, PPP5D1P, PRDM10-DT, PRDM11, PRDM4, PREX2, PRICKLE1, PRKAR1B, PRKCA, PRKCH, PRKD3, PRKD3-DT, PRMT1, PRPF31, PRR14L,
PRR29, PRR29-AS1, PRR3, PRR5L, PRTG, PSD3, PSEN2, PSMA7, PSMB10, PSMB9, PSMD11, PSMD3, PSMD7-DT, PSME3IP1, PSMG2, PSMG3, PSMG3-AS1, PTAR1, PTBP1, PTBP3, PTCD1, PTCH1, PTEN, PTGER4, PTGES3L,
PTGES3L-AARSD1, PTGS1, PTHLH, PTK2, PTMA, PTMS, PTOV1, PTOV1-AS1, PTPN11, PTPN12, PTPN23, PTPN23-DT, PTPRA, PTPRB, PTTG1IP, PUF60, PUM2, PURG, PUS1, PUSL1, PWWP2A, PWWP2B, PXDN, PXMP2, PXN-AS1,
QKI, QSER1, R3HDM2, R3HDM2-DT, RAB11A, RAB11B, RAB11B-AS1, RAB11FIP5, RAB13, RAB22A, RAB27A, RAB2A, RAB33B, RAB33B-AS1, RAB3IP, RAB3IP-DT, RAB40C, RAB6A, RABAC1, RABEP2, RABGAP1, RABGGTA, RACK1, RAD23A, RAD23B,
RAD52, RAD9B, RAI1, RAI14, RALGAPB, RALY, RAN, RANBP1, RANBP17, RAP2A, RAPGEF5, RARA, RARA-AS1, RASSF1-AS1, RB1, RB1-DT, RBBP6, RBBP8, RBCK1, RBM12B, RBM12B-DT, RBM14, RBM15-AS1, RBM17, RBM26,
RBM26-AS1, RBM33-DT, RBM6, RBMS1, RBPJ, RC3H1-DT, RCC1, RCC2, RCE1, RCN1, RCOR1, RDX, RECQL5, REEP5, RELA, REPIN1, REV3L, REXO4, RFNG, RFX1, RFX7, RGL1, RGL2, RGMB-AS1, RGS12,
RGS2, RGS9BP, RHBDD3, RHNO1, RHOF, RHPN1, RHPN1-AS1, RIC8A, RIN3, RIPOR1, RITA1, RN7SL1, RN7SL832P, RNA5SP155, RNA5SP60, RNASE1, RNASEK, RNASEK-C17orf49, RND3, RNF10, RNF145, RNF166, RNF180, RNF19A, RNF2,
RNF41, RNF6, RNFT2, RNMT, RNPS1, RNU11, RNU6-2, RNU6-92P, ROBO1, ROBO3, ROCK2, RORA-AS1, RPAP2, RPL11, RPL15, RPL19, RPL21P122, RPL22L1, RPL23A, RPL23AP5, RPL27A, RPL28, RPL32, RPL36AL, RPL6,
RPL7A, RPL8, RPLP0, RPLP1, RPLP2, RPP38, RPP38-DT, RPS15, RPS15A, RPS17, RPS19, RPS20, RPS23, RPS26, RPS28, RPS29, RPS3, RPS4X, RRP1, RSRP1, RUFY1, RUFY3, RUNX1T1, S100A11, S1PR1,
SACK1D, SAFB, SAFB2, SAMD14, SAMD3, SAMD4A, SAP130, SAP30, SAP30-DT, SAP30BP, SAP30L, SAP30L-AS1, SARAF, SATB2, SBF1, SBF2, SBNO2, SCARF1, SCLY, SCO1, SCO2, SCRT1, SDAD1, SDC1, SDF4,
SEC14L1, SEC24B-AS1, SEC61B, SEC61G, SEC61G-DT, SELENOH, SELENOW, SEMA3F, SEMA3F-AS1, SENCR, SENP3, SEPHS1, SEPTIN1, SEPTIN10, SEPTIN2, SERF2, SERINC5, SERP1, SERPINB6, SERPINB8, SERPINH1, SESTD1, SET, SETD1B, SETD2,
SETD5, SETDB1, SF1, SF3A2, SF3A3, SF3B3, SF3B6, SFMBT1, SFT2D1, SFT2D2, SFXN2, SGCB, SGMS2, SH2B1, SH2D7, SH3D19, SH3PXD2B, SH3RF1, SH3RF3, SH3TC1, SH3YL1, SHC1, SHE, SHFL, SHISA2,
SHISA5, SHKBP1, SHLD2, SIDT2, SIL1, SINHCAF, SIRT1, SIRT7, SIX4, SIX5, SKI, SKIDA1, SLBP, SLC12A4, SLC15A4, SLC16A1, SLC16A3, SLC16A6, SLC22A23, SLC23A2, SLC25A1, SLC25A22, SLC25A29, SLC25A36, SLC25A37,
SLC25A39, SLC25A6, SLC26A11, SLC2A4RG, SLC30A1, SLC31A2, SLC35B2, SLC35B3, SLC35C1, SLC35E1, SLC35H1, SLC36A4, SLC38A1, SLC38A2, SLC39A14, SLC39A7, SLC3A2, SLC41A3, SLC41A3-AS1, SLC4A2, SLC50A1, SLC61A1, SLC66A2, SLC75A1, SLC7A2,
SLC7A6, SLC9A1, SLC9D1, SLCO5A1, SLCO5A1-AS1, SLTM, SMAD1, SMAD2, SMAD5, SMAD7, SMAP1, SMARCA2, SMC4, SMG1P3, SMIM12, SMIM14, SMIM14-DT, SMIM29, SMNDC1, SMO, SNAP23, SNAP25-AS1, SNAPC3, SNAPC4, SNED1,
SNF8, SNHG1, SNHG10, SNHG19, SNHG29, SNHG32, SNHG5, SNIP1, SNORA13, SNORA17A, SNORA26, SNORA48, SNORA73A, SNORA7A, SNORD101, SNORD12, SNORD12B, SNORD12C, SNORD15A, SNORD24, SNORD25, SNORD26, SNORD27, SNORD28, SNORD42B,
SNORD48, SNORD49A, SNORD50B, SNORD54, SNORD60, SNORD96A, SNRPD3, SNRPE, SNX16, SNX25, SNX7, SOCS1, SOCS2, SOCS2-AS1, SOCS3-DT, SOCS7, SOD2, SOWAHC, SOX13, SOX7-AS1, SPATA32, SPCS1, SPCS3, SPCS3-AS1, SPEN-AS1,
SPESP1, SPHK1, SPIRE1, SPNS1, SPPL3, SPRED1, SPRY1, SPRY2, SPRY4, SPSB3, SPTAN1, SPTBN1, SQSTM1, SRCAP, SRD5A3-AS1, SREBF1, SRGAP1, SRP14, SRP14-DT, SRP72, SRRT, SRSF10, SRSF11, SRSF2, SRSF3,
SRSF5, SS18L1, SSBP2, SSBP3, SSH1, SSH2, SSR4P1, SSRP1, SSU72-AS1, ST7L, STARD4, STAT5A, STAU2, STC2, STIM2, STIM2-AS1, STIP1, STK11, STK17B, STK25, STKLD1, STOML1, STOML2, STRN, STRN4,
STT3B, STX10, STX18, STX18-AS1, STYXL1, SUGCT, SUGP1, SULF2, SUMF2, SUMO3, SUPT20H, SURF4, SVIL, SWI5, SYNGAP1, SYNGR2, SYNJ2, SYVN1, TAB2, TACC1, TACSTD2, TADA2B, TADA3, TAF10, TAF1C,
TAF4, TAF5L, TAF7, TANGO2, TAOK1, TAPBP, TAPT1, TAPT1-AS1, TARDBP, TBC1D1, TBC1D10B, TBC1D13, TBC1D22A, TBC1D32, TBC1D8, TBC1D8-AS1, TBK1, TBL1XR1, TBX18, TCF12, TCF25, TCF3, TCF4, TCF7L1, TCF7L2,
TCP1, TCTA, TDP2, TDRD10, TDRP, TEAD1, TEAD2, TENT4B, TEX9, TFAP4, TFDP1, TFG, TFPI2, TGFA, TGFB2, TGIF2, TGIF2-RAB5IF, THAP2, THAP3, THBD, THBS1, THOC7, THSD1, THUMPD3-AS1, TIGAR,
TIGD1, TIGD5, TIMM29, TIPARP, TIPE1, TIPIN, TJP1, TK2, TLCD2, TLCD3A, TLE1, TLE1-DT, TLE3, TLE4, TLE5, TLK2, TLN1, TM2D2, TMCC1, TMCC1-DT, TMCO1, TMED2, TMEM109-DT, TMEM11-DT, TMEM131,
TMEM132A, TMEM150A, TMEM158, TMEM179B, TMEM198B, TMEM200A, TMEM200B, TMEM217, TMEM230, TMEM248, TMEM25, TMEM253, TMEM259, TMEM260, TMEM30A-DT, TMEM33, TMEM39A, TMEM44, TMEM63B, TMEM64, TMEM79, TMEM80, TMEM87B, TMEM88, TMUB1,
TNFAIP1, TNFRSF10A, TNFRSF10A-DT, TNFRSF10B-AS1, TNKS, TNKS2-DT, TNPO2, TNRC6B, TNS1, TNS2, TOLLIP-DT, TONSL, TOR1A, TOX2, TP53I11, TP53INP2, TPI1, TPM1, TPM2, TPT1, TRAF3IP2-AS1, TRAF4, TRAF7, TRAM1, TRAPPC10,
TRAPPC11, TRAPPC2L, TRAPPC3, TRCR1, TRERF1, TRIB2, TRIM13, TRIM2, TRIM24, TRIM25, TRIM27, TRIM28, TRIM37, TRIM39, TRIM52, TRIP13, TRMT2A, TRMU, TSC22D1, TSC22D2, TSEN54, TSGA10, TSHZ1, TSKU, TSKU-AS1,
TSNAXIP1, TSPAN31, TSPAN4, TSPAN5, TSPYL2, TSSC4, TST, TTBK2, TTC21A, TTC27, TTC28-AS1, TTC36-AS1, TTC7A, TUBA1A, TUBA1B, TUBA1C, TUBB, TUG1, TULP3, TWF2-DT, TXNDC17, TXNDC5, TXNL1, TXNRD1, UACA,
UBA2, UBA52, UBAC1, UBALD1, UBALD2, UBAP2L, UBB, UBC, UBE2D2, UBE2D3, UBE2E2, UBE2E2-DT, UBE2E3, UBE2G2, UBE2H, UBE2I, UBE2M, UBE2N, UBE2Q1, UBE2Q2, UBE2R2, UBE2S, UBE2Z, UBN1, UBQLN4,
UBTD1, UBTF, UBXN2A, UCHL1-DT, UGP2, UHRF2, UNKL, UPF1, UPK2, UPP1, UQCRFS1-DT, URB2, URGCP, USP14, USP21, USP22, USP24, USP25, USP34, USP34-DT, USP39, USP53, USP7, UTP18, UTP4,
UTS2B, VAC14, VAMP3, VCAM1, VDAC2, VEGFB, VEPH1, VIM, VIPAS39, VPS13A-AS1, VPS26B, VPS28, VPS29, VPS36, VPS9D1, VRTN, WAC, WAPL-DT, WARS1, WASHC2C, WASHC2FP, WASL-DT, WBP4, WDFY3-AS2, WDR1,
WDR20, WDR25, WDR37, WDR4, WDR47, WDR59, WDR7, WDR74, WEE1, WIPI2, WLS, WRN, WRNIP1, WSB2, WSCD1, WTAP, WTIP, WWC2, WWC2-AS2, WWC3, WWP1, WWP2, WWTR1-AS1, XPO1, XPO5,
XPO7, XXYLT1, YARS1, YBEY, YBX1, YBX1P7, YBX3, YIF1A, YIPF2, YIPF4, YPEL5, YRDC, YTHDC1, YTHDF2, YTHDF3, YWHAH, YWHAZ, YY1, YY1AP1, Y_RNA, Z94721.1, ZBED3, ZBED3-AS1, ZBED6, ZBTB1,
ZBTB12, ZBTB14, ZBTB16, ZBTB25, ZBTB34, ZBTB37, ZBTB4, ZBTB41, ZBTB45, ZBTB7A, ZC3H12C, ZC3HAV1, ZCCHC14, ZCCHC2, ZCCHC8, ZCRB1, ZDHHC17, ZDHHC2, ZDHHC23, ZDHHC5, ZEB1, ZEB1-AS1, ZEB2, ZEB2-AS1, ZFAND3-DT,
ZFAS1, ZFC3H1, ZFP36L1, ZFPM1, ZFPM2, ZFR, ZFTA, ZFX, ZFX-AS1, ZFYVE16, ZKSCAN1, ZMAT3, ZMYM2, ZMYM4, ZMYND11, ZMYND19, ZNF106, ZNF12, ZNF140, ZNF142, ZNF143, ZNF143-AS1, ZNF184, ZNF219, ZNF22-AS1,
ZNF236-DT, ZNF24, ZNF264, ZNF267, ZNF274, ZNF277, ZNF280D, ZNF317, ZNF333, ZNF354B, ZNF367, ZNF384, ZNF416, ZNF444, ZNF467, ZNF48, ZNF496, ZNF503-AS2, ZNF512B, ZNF513, ZNF516, ZNF516-AS1, ZNF516-DT, ZNF521, ZNF532,
ZNF555, ZNF561-AS1, ZNF580, ZNF581, ZNF584, ZNF606, ZNF606-AS1, ZNF623, ZNF652-AS1, ZNF653, ZNF664, ZNF687-AS1, ZNF710, ZNF76, ZNF768, ZNF775, ZNF783, ZNF789, ZNF821, ZNF839, ZNF84, ZNF84-DT, ZNF91, ZNFX1, ZNHIT3,
ZNRF1, ZSWIM7, ZYX, ZZZ3
